NONHSAG037788
Homo sapiens, miEAA, NPInter mature

microRNAs (19):
hsa-miR-106a-3p, hsa-miR-520a-5p, hsa-miR-520c-3p, hsa-miR-302d-3p, hsa-miR-302e, hsa-miR-519d-3p, hsa-miR-668-3p, hsa-miR-372-3p, hsa-miR-302a-3p, hsa-miR-302b-3p, hsa-miR-106b-3p, hsa-miR-93-3p, hsa-miR-20b-3p, hsa-miR-520b-3p, hsa-miR-526b-3p, hsa-miR-520d-5p, hsa-miR-373-3p, hsa-miR-4735-5p, hsa-miR-520e-3p
